creatine biosynthetic process
Canis lupus familiaris, Gene Ontology annotations

The chemical reactions and pathways resulting in the formation of creatine, N-[amino(imino)methyl]-N-methylglycine. Creatine is formed by a process beginning with amidino group transfer from L-arginine to glycine to form guanidinoacetate, followed by methyl group transfer from S-adenosyl-L-methionine to guanidinoacetate; it is then is phosphorylated to form a pool that stores high energy phosphate for the replenishment of ATP during periods of high, or fluctuating energy demand. In animals, most creatine is transported to and used in muscle.

Identifier: GO:0006601
Synonyms: creatine anabolism; creatine biosynthesis; creatine formation; creatine synthesis
Parent terms: is a creatine metabolic process; is a modified amino acid biosynthetic process; is a monocarboxylic acid biosynthetic process
Aspect: biological process
Evidence codes: IBA biological aspect of ancestor; IEA electronic annotation

Genes annotated directly (2):
- GAMT (guanidinoacetate N-methyltransferase): involved in, IEA
- GATM (glycine amidinotransferase): involved in, IBA; IEA
